Organism: Homo sapiens
Source: miEAA, miRTarBase mature

microRNAs (82):
- hsa-let-7b-5p
- hsa-miR-1228-3p
- hsa-miR-1273h-5p
- hsa-miR-1305
- hsa-miR-143-3p
- hsa-miR-150-5p
- hsa-miR-155-5p
- hsa-miR-1827
- hsa-miR-186-3p
- hsa-miR-191-5p
- hsa-miR-1910-3p
- hsa-miR-193b-3p
- hsa-miR-212-5p
- hsa-miR-24-3p
- hsa-miR-2467-3p
- hsa-miR-25-3p
- hsa-miR-30b-3p
- hsa-miR-30c-1-3p
- hsa-miR-30c-2-3p
- hsa-miR-3120-5p
- hsa-miR-3122
- hsa-miR-3130-3p
- hsa-miR-3160-3p
- hsa-miR-32-5p
- hsa-miR-328-3p
- hsa-miR-335-3p
- hsa-miR-342-3p
- hsa-miR-3612
- hsa-miR-363-3p
- hsa-miR-3664-5p
- hsa-miR-367-3p
- hsa-miR-3689a-3p
- hsa-miR-3689b-3p
- hsa-miR-3689c
- hsa-miR-377-5p
- hsa-miR-3913-5p
- hsa-miR-4252
- hsa-miR-4257
- hsa-miR-4284
- hsa-miR-4325
- hsa-miR-4487
- hsa-miR-4497
- hsa-miR-450a-1-3p
- hsa-miR-4522
- hsa-miR-4524a-3p
- hsa-miR-455-3p
- hsa-miR-4635
- hsa-miR-4695-5p
- hsa-miR-4708-5p
- hsa-miR-4720-3p
- hsa-miR-4770
- hsa-miR-4775
- hsa-miR-4804-3p
- hsa-miR-545-5p
- hsa-miR-552-5p
- hsa-miR-558
- hsa-miR-580-5p
- hsa-miR-583
- hsa-miR-590-3p
- hsa-miR-6086
- hsa-miR-6088
- hsa-miR-615-3p
- hsa-miR-6499-3p
- hsa-miR-650
- hsa-miR-6510-3p
- hsa-miR-6511a-5p
- hsa-miR-6513-5p
- hsa-miR-6516-5p
- hsa-miR-652-3p
- hsa-miR-665
- hsa-miR-6779-5p
- hsa-miR-6780a-5p
- hsa-miR-6788-5p
- hsa-miR-6789-3p
- hsa-miR-6807-5p
- hsa-miR-6840-3p
- hsa-miR-6888-3p
- hsa-miR-7703
- hsa-miR-887-5p
- hsa-miR-92a-3p
- hsa-miR-92b-3p
- hsa-miR-95-3p

microRNA set: TMEM33
